Organism: Rattus norvegicus
Source: Rat Genome Database disease ontology annotations
Evidence codes: ISO sequence orthology

Genes annotated directly (6):
- Cyp11a1 (cytochrome P450, family 11, subfamily a, polypeptide 1): ISO from ClinVar PMID:15507506
- Cyp17a1 (cytochrome P450, family 17, subfamily a, polypeptide 1): ISO from ClinVar PMID:12466376
- Cyp21a1 (cytochrome P450, family 21, subfamily a, polypeptide 1): ISO from CTD; ISO from OMIM; ISO from ClinVar PMID:10364682
- Dcc (DCC netrin 1 receptor): ISO from ClinVar PMID:24808016
- Igfals (insulin-like growth factor binding protein, acid labile subunit): ISO PMID:21636299
- Igfbp3 (insulin-like growth factor binding protein 3): ISO PMID:21636299

Disease: Congenital Adrenal Hyperplasia due to 21 Hydroxylase Deficiency
Identifier: DOID:9003733
Synonyms: 21 alpha hydroxylase deficiency; 21 hydroxylase deficiency; 21-HYDROXYLASE-DEFICIENT CONGENITAL ADRENAL HYPERPLASIA; adrenal gland hyperplasia III; adrenal hyperplasia III; Attenuated congenital adrenal hyperplasia
Parent terms: is a congenital adrenal hyperplasia
